PD139238
Homo sapiens, Probes & Drugs

Targets (4):
- MURB: covalent
- MURE: covalent
- MURD: covalent
- CAVIN4 (caveolae associated protein 4): covalent
